Organism: Homo sapiens
Source: ChEA3 tissue library, heart
Content: genes co-expressed with the factor in samples of this tissue

Co-expressed genes (300):
XPOT, IARS1, MAN2A1, NRBF2, NIPA2, CTPS1, TMEM181, RAI14, GARS1, CNN3, TOR1A, SLC31A1, SLC39A6, TPM4, MINPP1, PXDN, DIAPH3, TWF1, DDAH1, SPATA31H1, ADM2, CARS1, ENTPD7, FRMD6, ARF4,
STT3A, UCHL1, RPN2, TPST1, SEPTIN11, HSF2BP, PAWR, LRRC8D, ACLY, GBA1LP, SPRED3, ADAMTS12, XPO6, SEL1L3, ESYT1, YIPF5, IKBIP, MYO1B, EDA2R, ZNF625-ZNF20, SLC1A5, MTHFD1L, TCTN3, TMEM237, TULP3,
SEC24A, ZNF425, OSBPL3, SLC38A2, SPIN3, FZD6, GPX8, UTP25, SLC37A3, MPZL1, KIF3B, SLC35B3, SH3RF1, TNFRSF10B, GTF2H1, BZW1P2, ULBP1, ZUP1, EXT2, CALU, NSF, MTMR2, DDX20, ETV5, ACTR2,
SLC7A11, GALNT7, LIMA1, RP2, ARMC9, TPBG, ALDH1L2, ASCC3, ZNF561, POGLUT2, SPATA9, RAB23, ARHGEF34P, SEC24D, ADPRM, EVA1A, E2F3, SCRN1, CHIC2, PRKCI, COPB1, FANK1, TCP11L1, ADAM10, ANXA5,
RAP1GDS1, DEPDC7, SUSD1, MAP4K5, SLC7A5, OCRL, GALNT10, EXT1, TP53, APMAP, ALDH18A1, MCTS2, PDIA3, POLH, ANO10, RAB36, SLC25A43, DCTD, CTAGE8, GNG12, RP11-686D22.7, ANXA2, CCN2, FIG4, GSDME,
PCK2, ANKIB1, SDAD1, GANAB, ZSWIM3, ABCA4, PIGV, PGM3, UBE2Z, COL8A1, DDX31, YARS1, TLCD3A, SEC61A1, TRIAP1, DDX47, ADAM17, DZIP1, TNFRSF10D, GOLGA5, NIPA1, RPL29P19, EDEM1, EDIL3, TXNDC5,
GALNT1, SNX25, PKD2, SEC31A, ERLIN1, CEP170P1, ITGB1, C8orf48, TIGD2, VPS41, SLC2A10, CAP1, RP11-686D22.3, MICAL2, RTN4, GFPT1, MTHFD2, ZNF215, PSMD5, TATDN2P2, TOR1B, POP1, MMP14, PPP1R18, ZNF804A,
TRAM2, ADCY7, SQLE, CLIP3, GBA1, SESN2, MTX1LP, TWSG1, FICD, ENC1, SNX30, ADAM12, SLFNL1, OTUB2, WDFY1, AIRIM, FN1, SPARC, BBS7, SLC29A3, DCBLD1, SLC71A1, RNF41, TXNRD1, CORO1C,
LOX, BFAR, FSTL1, ATP11C, VOPP1, RGS7, MCFD2, AMOTL2, THBS1, ASAP2, PIGG, LIMK2, C10orf88, ABC13-48559800H2.1, AP4E1, PRRC1, QSOX2, TRIM37, COL1A2, LASP1, RNF6, LRRC59, TRAF3, ITGA5, TTC8,
BTD, ABHD17C, FAF2, LOXL2, TES, ASPHD2, DOCK7, SDC1, PAPSS2, SLC39A11, SARS1, ARPC3, S100A11, STIMATE, SLC9D1, DNAI3, CDK7, SLC36A1, CFAP300, SUMF1, NDST1, AL022067.1, TMEM268, FMNL2, TMED3,
GNAQ, TRIB3, MYO1D, CCIN, TIGAR, RP1-199J3.5, GLT8D1, ADAMTS3, TMEM14A, MYOF, ATP10D, LRP12, GTF2H3, RECK, HLCS, CAPN2, PSAT1, SERPINE1, TRAF5, BTBD19, FOXO3B, MEGF6, ACTR3, CNOT6LP1, DDB2,
IFT52, STX2, RP11-443P15.2, BUD31, CNST, APH1B, TRPA1, PLRG1, KYAT3, CD200, ACVR1, FAM171B, CENPS, AP1S1, MRC2, NOXRED1, CEP164, TMEM184C, TARS1, ACTN4, EML4, KCTD16, SLC35B4, LTBP2, ALG1L6P

Transcription factor: ZFP69B (ZFP69 zinc finger protein B)
